spondyloepimetaphyseal dysplasia, Missouri type
Danio rerio, Alliance of Genome Resources disease annotations

A spondyloepimetaphyseal dysplasia that has material basis in mutations in the MMP13 gene which results in a pear-shaped vertebrae, abnormal metaphyseal changes, and genu varum deformities.

Identifier: DOID:0080030
Synonyms: SEMD, Missouri type
Parent terms: is a autosomal dominant disease; is a spondyloepimetaphyseal dysplasia
Evidence codes: IEA electronic annotation

Associated genes (2):
- mmp13a.1 (matrix metallopeptidase 13a, tandem duplicate 1): implicated via orthology, IEA based on MMP13 (Hsa)
- mmp13b (matrix metallopeptidase 13b): implicated via orthology, IEA based on MMP13 (Hsa)
